Squamous cell carcinoma of conjunctiva
Homo sapiens, DisGeNET, all sources

UMLS: C0346359
Class: Neoplastic Process

Score below 0.1, mostly text-mined (7):
TP53, CCND1, ADAM3A, MKI67, CD274, RTEL1, MIB1
